Disease: spinocerebellar ataxia 6
Species: Homo sapiens
Database: Rat Genome Database disease ontology annotations
Description: An autosomal dominant cerebellar ataxia that is characterized by progressive ataxia, has material basis in mutation in the CACNA1A gene.
Identifier: DOID:0050956
Synonyms: SCA6; spinocerebellar ataxia type 6
Parent terms: is a autosomal dominant cerebellar ataxia
Evidence codes: IAGP association of genotype and phenotype; ISS sequence or structural similarity

Genes annotated directly (1):
- CACNA1A (calcium voltage-gated channel subunit alpha1 A): IAGP from ClinVar; IAGP from OMIM; IAGP from ClinVar PMID:10024348; 14 more
